# developmental programmed cell death

Organism: Homo sapiens
Source: Harmonizome dataset GO Biological Process Annotations 2015
Set type: biological process

The activation of endogenous cellular processes that result in the death of a cell as part of its development. (Gene Ontology, GO_0010623)

Genes (28):
- SCRIB (scribble planar cell polarity protein)
- PRKDC (protein kinase, DNA-activated, catalytic subunit)
- BCL2L11 (BCL2 like 11)
- IL1A (interleukin 1 alpha)
- KITLG (KIT ligand)
- CASP2 (caspase 2)
- LRP5 (LDL receptor related protein 5)
- FZD5 (frizzled class receptor 5)
- CASP5 (caspase 5)
- CCN1 (cellular communication network factor 1)
- FASLG (Fas ligand)
- WNT7B (Wnt family member 7B)
- SLC4A7 (solute carrier family 4 member 7)
- JAG2 (jagged canonical Notch ligand 2)
- DNASE1L3 (deoxyribonuclease 1L3)
- NKX2-5 (NK2 homeobox 5)
- LEF1 (lymphoid enhancer binding factor 1)
- KIT (KIT proto-oncogene, receptor tyrosine kinase)
- FGF4 (fibroblast growth factor 4)
- SPI1 (Spi-1 proto-oncogene)
- CRYAB (crystallin alpha B)
- NOTCH1 (notch receptor 1)
- PPP2R1B (protein phosphatase 2 scaffold subunit Abeta)
- BAK1 (BCL2 antagonist/killer 1)
- IL1B (interleukin 1 beta)
- BAX (BCL2 associated X, apoptosis regulator)
- NTRK1 (neurotrophic receptor tyrosine kinase 1)
- HAND2 (heart and neural crest derivatives expressed 2)

Link: http://amigo.geneontology.org/amigo/term/GO:0010623
